ALAS2 (Homo sapiens): relations recorded in curated interaction databases

ALAS2 interacts with APLP1 (BIND) [PMID 15383276]; BANP (IntAct/BioGRID) [PMID 25416956, 25910212, 32296183]; BARD1 (BIND) [PMID 15383276]; BRD7 (BIND) [PMID 15383276]; EGFR (BioGRID) [PMID 28065597]; ERRFI1 (BioGRID) [PMID 20351267]; FEZ1 (BIND) [PMID 15383276]; GADD45G (BIND) [PMID 15383276]; GIT1 (BIND) [PMID 15383276]; GPRASP2 (BIND) [PMID 15383276]; GRB2 (IntAct/BioGRID) [PMID 18230642, 18624398]; HAP1 (BIND) [PMID 15383276]; HTT (BIND) [PMID 15383276]; IMMT (BIND) [PMID 15383276]; ING5 (BIND) [PMID 15383276]; KAT5 (BIND) [PMID 15383276]; KAT7 (BIND) [PMID 15383276]; KBTBD7 (BIND) [PMID 15383276]; KPNA2 (BIND) [PMID 15383276]; LRIF1 (BIND) [PMID 15383276]; LUC7L2 (BIND) [PMID 15383276]; RABGGTB (HPRD) [PMID 546546]; SMAD9 (BIND) [PMID 15231748]; SUCLA2 (BioGRID/HPRD) [PMID 10727444]; VIM (BIND) [PMID 15383276].